spinal disease
Homo sapiens, Alliance of Genome Resources disease annotations

A bone disease that is located in the spine.

Identifier: DOID:0060564
Synonyms: spinal diseases
Parent terms: is a bone disease
Child terms with annotated genes: spondylocostal dysostosis (7); atelosteogenesis (2); lethal congenital contracture syndrome (14); chronic recurrent multifocal osteomyelitis (4); autosomal recessive cerebral arteriopathy with subcortical infarcts and leukoencephalopathy 2 (1); vertebral hypersegmentation and orofacial anomalies (2); spondyloepimetaphyseal dysplasia (36); acromesomelic dysplasia, Maroteaux type (1); achondrogenesis type IA (1); X-linked spondyloepiphyseal dysplasia tarda (1); autosomal dominant osteopetrosis 2 (1); Klippel-Feil syndrome (4); KBG syndrome (1); spondylosis (2); high grade glioma (281); spondylitis (29); Spinal Curvatures (50); Spinal Osteophytosis (1); Ossification of Posterior Longitudinal Ligament (2); Spinal Osteochondrosis (2)
Further genes annotated only to more specific terms: 421
Evidence codes: IAGP association of genotype and phenotype; IDA direct assay; IEA electronic annotation; IEP expression pattern; IMP mutant phenotype

Associated genes (21):
- TNFRSF1B (TNF receptor superfamily member 1B): implicated, IMP PMID:21057386
- APOA4 (apolipoprotein A4): marker, IEP PMID:16372267
- ENPP1 (ectonucleotide pyrophosphatase/phosphodiesterase 1): implicated, IAGP PMID:10453738
- AKT1 (AKT serine/threonine kinase 1): marker, IEP PMID:21590431
- IL33R (interleukin 33 receptor): marker via orthology, IEA based on Il1rl1 (Rno)
- MIR223 (microRNA 223): marker, IEP PMID:28460630
- PENK (proenkephalin): marker via orthology, IEA based on Penk (Rno)
- IL33 (interleukin 33): marker via orthology, IEA based on Il33 (Rno)
- IGF1 (insulin like growth factor 1): implicated via orthology, IEA based on Igf1 (Rno)
- CX3CR1 (C-X3-C motif chemokine receptor 1): marker via orthology, IEA based on Cx3cr1 (Rno)
- BDNF (brain derived neurotrophic factor): marker via orthology, IEA based on Bdnf (Rno)
- TNF (tumor necrosis factor): marker via orthology, IEA based on Tnf (Rno)
- HIF1A (hypoxia inducible factor 1 subunit alpha): implicated, IDA PMID:33455530
- HTR2A (5-hydroxytryptamine receptor 2A): marker via orthology, IEA based on Htr2a (Rno)
- KMT2D (lysine methyltransferase 2D): marker, IEP PMID:32599142
- CTSV (cathepsin V): marker via orthology, IEA based on Ctsl (Rno)
- FLNB (filamin B): implicated, IAGP PMID:14991055
- CTSL (cathepsin L): marker via orthology, IEA based on Ctsl (Rno)
- CX3CL1 (C-X3-C motif chemokine ligand 1): marker via orthology, IEA based on Cx3cl1 (Rno)
- GC (GC vitamin D binding protein): marker, IEP PMID:16868893
- TSC1 (TSC complex subunit 1): implicated via orthology, IEA based on Tsc1 (Mmu)
